# Autosomal dominant ACTN2-related distal myopathy

Organism: Homo sapiens
Source: Orphanet rare diseases and associated genes

Associated genes (1):
- ACTN2 (actinin alpha 2): disease-causing germline mutation(s), PMID:34386585 PMID:30900782

Identifier: ORPHA:708133
Parent terms: is a Autosomal dominant distal myopathy; is a Myofibrillar myopathy
